Organism: Homo sapiens
Source: miEAA, GO Annotations indirect mature

microRNAs (531):
hsa-miR-920, hsa-miR-186-3p, hsa-miR-548av-3p, hsa-miR-32-5p, hsa-miR-6895-3p, hsa-miR-1322, hsa-miR-526b-3p, hsa-miR-4439, hsa-miR-483-5p, hsa-miR-18a-3p, hsa-miR-1260a, hsa-miR-101-3p, hsa-miR-140-3p, hsa-miR-8068, hsa-miR-1256, hsa-miR-146b-3p, hsa-miR-670-5p, hsa-miR-675-5p, hsa-miR-6766-5p, hsa-miR-145-5p, hsa-miR-432-3p, hsa-miR-584-3p, hsa-miR-3650, hsa-miR-367-3p, hsa-miR-6504-3p,
hsa-miR-4645-3p, hsa-miR-3689c, hsa-miR-23b-3p, hsa-miR-4472, hsa-miR-485-5p, hsa-miR-324-3p, hsa-miR-651-3p, hsa-miR-6089, hsa-miR-223-5p, hsa-miR-6756-5p, hsa-miR-6870-5p, hsa-miR-548ah-3p, hsa-miR-6778-3p, hsa-miR-4706, hsa-miR-98-5p, hsa-miR-3156-3p, hsa-miR-548am-3p, hsa-miR-548az-3p, hsa-miR-6873-5p, hsa-miR-548aj-3p, hsa-miR-8485, hsa-miR-3622a-3p, hsa-miR-6783-5p, hsa-miR-7-5p, hsa-miR-4319,
hsa-miR-4789-5p, hsa-miR-1296-3p, hsa-miR-4761-5p, hsa-miR-4466, hsa-miR-888-3p, hsa-miR-6793-3p, hsa-miR-6780a-5p, hsa-miR-504-3p, hsa-miR-1255b-5p, hsa-miR-150-3p, hsa-miR-6888-5p, hsa-miR-3665, hsa-miR-4799-3p, hsa-miR-512-3p, hsa-miR-4433b-5p, hsa-miR-548ah-5p, hsa-miR-125a-5p, hsa-miR-6836-3p, hsa-miR-215-5p, hsa-miR-520f-3p, hsa-miR-6825-5p, hsa-miR-6868-5p, hsa-miR-5693, hsa-miR-3609, hsa-miR-5687,
hsa-miR-134-5p, hsa-miR-27a-3p, hsa-miR-2467-3p, hsa-miR-6827-5p, hsa-miR-1224-3p, hsa-miR-329-5p, hsa-miR-128-3p, hsa-miR-3910, hsa-miR-1233-5p, hsa-miR-153-3p, hsa-miR-629-3p, hsa-miR-4802-3p, hsa-miR-6801-3p, hsa-miR-1249-5p, hsa-miR-149-3p, hsa-miR-3144-5p, hsa-miR-4746-5p, hsa-miR-3189-5p, hsa-miR-1910-5p, hsa-miR-4433a-5p, hsa-miR-6743-5p, hsa-miR-6748-3p, hsa-miR-6721-5p, hsa-miR-548j-3p, hsa-miR-218-5p,
hsa-miR-221-5p, hsa-miR-4526, hsa-miR-106b-5p, hsa-miR-93-5p, hsa-miR-6823-5p, hsa-miR-660-3p, hsa-miR-4300, hsa-miR-200b-3p, hsa-miR-323a-3p, hsa-miR-665, hsa-miR-5197-3p, hsa-miR-4430, hsa-miR-23a-3p, hsa-miR-7977, hsa-miR-7703, hsa-miR-373-3p, hsa-miR-454-3p, hsa-miR-1225-3p, hsa-miR-4695-3p, hsa-miR-3126-5p, hsa-miR-106a-3p, hsa-miR-383-3p, hsa-miR-574-5p, hsa-miR-345-3p, hsa-miR-7847-3p,
hsa-miR-363-3p, hsa-miR-193b-3p, hsa-miR-4758-3p, hsa-miR-943, hsa-miR-3196, hsa-miR-5006-5p, hsa-miR-6829-3p, hsa-miR-3922-5p, hsa-miR-548f-3p, hsa-miR-106a-5p, hsa-miR-6758-3p, hsa-miR-6794-3p, hsa-miR-5683, hsa-miR-331-3p, hsa-miR-301a-3p, hsa-miR-494-3p, hsa-miR-26b-5p, hsa-miR-1255a, hsa-miR-6129, hsa-miR-593-3p, hsa-miR-4736, hsa-miR-3689b-3p, hsa-miR-25-5p, hsa-miR-6818-5p, hsa-miR-6813-3p,
hsa-miR-122-5p, hsa-miR-4468, hsa-miR-6883-5p, hsa-miR-4705, hsa-miR-92b-3p, hsa-miR-6829-5p, hsa-miR-6799-5p, hsa-miR-623, hsa-miR-181b-2-3p, hsa-miR-3679-3p, hsa-miR-520a-3p, hsa-miR-185-5p, hsa-miR-6747-3p, hsa-miR-8064, hsa-miR-1-3p, hsa-miR-4731-5p, hsa-miR-608, hsa-miR-4317, hsa-miR-654-5p, hsa-miR-4492, hsa-miR-449b-5p, hsa-miR-3136-5p, hsa-miR-7106-5p, hsa-miR-1827, hsa-miR-4793-3p,
hsa-miR-766-3p, hsa-miR-6867-3p, hsa-miR-302b-3p, hsa-miR-1913, hsa-miR-302a-3p, hsa-miR-6805-3p, hsa-miR-3926, hsa-miR-874-3p, hsa-miR-4446-5p, hsa-miR-215-3p, hsa-miR-7976, hsa-miR-30c-1-3p, hsa-miR-3191-3p, hsa-miR-619-5p, hsa-miR-1272, hsa-miR-6818-3p, hsa-miR-548ae-3p, hsa-miR-3135b, hsa-miR-8073, hsa-miR-4447, hsa-miR-1277-5p, hsa-miR-519d-3p, hsa-miR-520c-3p, hsa-miR-4284, hsa-miR-6782-5p,
hsa-miR-6892-3p, hsa-miR-5699-3p, hsa-miR-6849-3p, hsa-miR-6773-3p, hsa-miR-30a-3p, hsa-miR-517c-3p, hsa-miR-6505-5p, hsa-miR-873-3p, hsa-miR-5697, hsa-miR-6086, hsa-miR-3122, hsa-miR-15b-5p, hsa-miR-4720-5p, hsa-miR-130a-3p, hsa-miR-377-3p, hsa-miR-658, hsa-miR-335-5p, hsa-miR-450a-1-3p, hsa-miR-10a-5p, hsa-miR-4764-5p, hsa-miR-4634, hsa-miR-4510, hsa-miR-1229-3p, hsa-miR-520e-3p, hsa-miR-4786-5p,
hsa-miR-6133, hsa-miR-6516-5p, hsa-miR-4753-3p, hsa-miR-1972, hsa-miR-21-5p, hsa-miR-5591-5p, hsa-miR-486-3p, hsa-miR-30a-5p, hsa-miR-541-3p, hsa-miR-499b-5p, hsa-miR-219a-5p, hsa-miR-4795-5p, hsa-miR-1228-5p, hsa-miR-6726-5p, hsa-miR-30b-5p, hsa-miR-376c-3p, hsa-miR-3118, hsa-miR-5088-3p, hsa-miR-204-5p, hsa-miR-4713-5p, hsa-miR-615-3p, hsa-miR-455-3p, hsa-miR-6801-5p, hsa-miR-6765-3p, hsa-miR-10b-5p,
hsa-miR-302e, hsa-miR-4786-3p, hsa-miR-3664-5p, hsa-miR-1909-3p, hsa-miR-4509, hsa-miR-30e-3p, hsa-miR-4256, hsa-miR-30b-3p, hsa-miR-6864-3p, hsa-miR-1231, hsa-miR-548a-3p, hsa-miR-16-5p, hsa-miR-3913-5p, hsa-miR-6820-5p, hsa-miR-30d-3p, hsa-miR-5586-3p, hsa-miR-4772-3p, hsa-miR-196a-3p, hsa-miR-429, hsa-miR-107, hsa-miR-548ar-3p, hsa-miR-3622b-3p, hsa-miR-3126-3p, hsa-miR-4301, hsa-miR-4257,
hsa-miR-4421, hsa-miR-423-5p, hsa-miR-5582-3p, hsa-miR-3173-5p, hsa-miR-6813-5p, hsa-miR-329-3p, hsa-miR-650, hsa-miR-1286, hsa-miR-4513, hsa-miR-4295, hsa-miR-520h, hsa-miR-4455, hsa-miR-211-5p, hsa-miR-3666, hsa-miR-4722-3p, hsa-miR-6513-5p, hsa-miR-3194-3p, hsa-miR-221-3p, hsa-miR-223-3p, hsa-miR-5589-5p, hsa-miR-302c-3p, hsa-miR-4715-3p, hsa-miR-1245b-5p, hsa-miR-940, hsa-miR-3977,
hsa-miR-1273h-5p, hsa-miR-4797-5p, hsa-miR-6788-5p, hsa-miR-212-5p, hsa-miR-92a-3p, hsa-miR-6127, hsa-miR-27b-3p, hsa-miR-5010-5p, hsa-miR-573, hsa-miR-653-5p, hsa-miR-4514, hsa-miR-3652, hsa-miR-449a, hsa-miR-1268a, hsa-miR-6771-3p, hsa-miR-124-3p, hsa-miR-181b-3p, hsa-miR-6722-3p, hsa-miR-372-3p, hsa-miR-513a-5p, hsa-miR-130b-3p, hsa-miR-20a-5p, hsa-miR-216a-3p, hsa-miR-6090, hsa-miR-6736-3p,
hsa-miR-4651, hsa-miR-6814-5p, hsa-miR-3605-5p, hsa-let-7a-5p, hsa-miR-5699-5p, hsa-miR-103a-3p, hsa-miR-4691-5p, hsa-miR-5010-3p, hsa-miR-4665-5p, hsa-miR-448, hsa-miR-6792-3p, hsa-miR-5003-3p, hsa-miR-4683, hsa-miR-3612, hsa-miR-7854-3p, hsa-miR-4452, hsa-miR-6757-3p, hsa-miR-15a-5p, hsa-miR-4650-5p, hsa-miR-548e-3p, hsa-miR-5691, hsa-miR-548aq-3p, hsa-miR-186-5p, hsa-miR-5011-5p, hsa-miR-769-5p,
hsa-miR-324-5p, hsa-miR-5001-5p, hsa-miR-6889-5p, hsa-miR-3929, hsa-miR-4288, hsa-miR-1251-3p, hsa-miR-339-5p, hsa-miR-5588-5p, hsa-miR-194-3p, hsa-miR-1245b-3p, hsa-miR-30c-5p, hsa-miR-625-5p, hsa-miR-4710, hsa-miR-4723-5p, hsa-miR-4517, hsa-miR-6511a-5p, hsa-miR-4252, hsa-miR-4277, hsa-miR-1253, hsa-miR-6777-5p, hsa-miR-636, hsa-miR-6768-3p, hsa-miR-6134, hsa-miR-125b-5p, hsa-miR-6753-5p,
hsa-miR-214-3p, hsa-miR-150-5p, hsa-miR-1207-5p, hsa-miR-152-5p, hsa-miR-195-5p, hsa-miR-25-3p, hsa-miR-181a-2-3p, hsa-miR-6787-3p, hsa-miR-632, hsa-miR-6744-3p, hsa-miR-6879-3p, hsa-miR-4671-3p, hsa-miR-6807-5p, hsa-miR-1275, hsa-miR-361-3p, hsa-miR-3911, hsa-miR-6515-5p, hsa-miR-4420, hsa-miR-92a-2-5p, hsa-miR-6077, hsa-miR-190a-3p, hsa-miR-3672, hsa-miR-6081, hsa-miR-6130, hsa-miR-3660,
hsa-miR-6770-5p, hsa-miR-520g-3p, hsa-miR-6085, hsa-miR-4728-5p, hsa-miR-2116-3p, hsa-miR-26a-5p, hsa-miR-4285, hsa-miR-500b-3p, hsa-miR-6834-5p, hsa-miR-4768-3p, hsa-miR-6720-5p, hsa-miR-302d-3p, hsa-miR-6780b-5p, hsa-miR-20b-5p, hsa-miR-505-5p, hsa-miR-6752-3p, hsa-miR-6867-5p, hsa-miR-4534, hsa-miR-4789-3p, hsa-miR-147a, hsa-miR-4499, hsa-miR-4498, hsa-miR-3142, hsa-miR-576-3p, hsa-miR-6893-5p,
hsa-miR-4494, hsa-miR-301b-3p, hsa-miR-3689a-3p, hsa-miR-17-5p, hsa-miR-4750-3p, hsa-miR-3680-5p, hsa-miR-5006-3p, hsa-miR-30c-2-3p, hsa-miR-7160-5p, hsa-miR-484, hsa-miR-548an, hsa-miR-4755-3p, hsa-miR-4692, hsa-miR-517a-3p, hsa-miR-7111-5p, hsa-miR-4732-3p, hsa-miR-362-3p, hsa-miR-4668-5p, hsa-miR-922, hsa-miR-6890-3p, hsa-miR-4286, hsa-miR-4755-5p, hsa-miR-6810-5p, hsa-miR-6884-5p, hsa-miR-653-3p,
hsa-miR-1260b, hsa-miR-8082, hsa-miR-759, hsa-miR-192-5p, hsa-miR-1304-3p, hsa-miR-602, hsa-miR-4478, hsa-miR-3689d, hsa-miR-377-5p, hsa-miR-7162-3p, hsa-miR-4684-5p, hsa-miR-6749-3p, hsa-miR-6857-3p, hsa-miR-4484, hsa-miR-34c-5p, hsa-miR-1180-3p, hsa-miR-1910-3p, hsa-miR-4714-5p, hsa-miR-508-5p, hsa-miR-4725-3p, hsa-miR-5571-5p, hsa-miR-185-3p, hsa-miR-6512-3p, hsa-miR-6499-3p, hsa-miR-548x-3p,
hsa-miR-520d-3p, hsa-miR-885-3p, hsa-miR-6779-5p, hsa-miR-6808-5p, hsa-miR-6727-3p, hsa-miR-3190-5p, hsa-miR-6855-3p, hsa-miR-5580-3p, hsa-miR-7846-3p, hsa-miR-6791-3p, hsa-miR-548s, hsa-miR-6799-3p, hsa-miR-5698, hsa-miR-6506-5p, hsa-miR-4749-5p, hsa-miR-4271, hsa-miR-24-3p, hsa-miR-6509-3p, hsa-miR-483-3p, hsa-miR-6778-5p, hsa-miR-4796-3p, hsa-miR-4688, hsa-miR-762, hsa-miR-4757-5p, hsa-miR-6785-5p,
hsa-miR-200c-3p, hsa-miR-6732-3p, hsa-miR-34a-5p, hsa-miR-4307, hsa-miR-3974, hsa-miR-562, hsa-miR-6875-5p, hsa-miR-6719-3p, hsa-miR-6809-3p, hsa-miR-622, hsa-miR-4652-5p, hsa-miR-34b-3p, hsa-miR-6810-3p, hsa-miR-4763-3p, hsa-miR-520b-3p, hsa-miR-4525, hsa-miR-3184-5p, hsa-miR-3681-3p, hsa-miR-514a-5p, hsa-miR-4742-3p, hsa-miR-214-5p, hsa-miR-3128, hsa-miR-3616-5p, hsa-miR-6878-3p, hsa-miR-4704-5p,
hsa-miR-5089-5p, hsa-miR-887-5p, hsa-miR-4635, hsa-miR-532-3p, hsa-miR-3064-3p, hsa-miR-6797-5p

microRNA set: calmodulin-dependent protein kinase activity (GO:0004683)
